Organism: Homo sapiens
Source: Enrichr library Elsevier Pathway Collection
Set type: genes taking part in a curated pathway
Resource: http://www.transgene.ru/disease-pathways/

Genes (10):
FASLG, HP, IFNG, IL15, IL2, IL21, IL4, IL6, OCLN, TJP1

Gene list: Proteins with Altered Expression in Celiac Disease
